# cellular response to nitrogen starvation

Organism: Rattus norvegicus
Source: Gene Ontology annotations
Aspect: biological process
Evidence codes: IBA biological aspect of ancestor

Any process that results in a change in state or activity of a cell (in terms of movement, secretion, enzyme production, gene expression, etc.) as a result of deprivation of nitrogen.

Genes annotated directly: involved in, IBA (10):
Atg5, Atg7, Becn1, Becn2, Gabarap, Gabarapl1, Gabarapl2, LOC134484162, Map1lc3a, Map1lc3b

Identifier: GO:0006995
Parent terms: is a cellular response to starvation; is a cellular response to nitrogen levels
